Organism: Rattus norvegicus
Source: Gene Ontology annotations
Aspect: molecular function
Evidence codes: IBA biological aspect of ancestor; IEA electronic annotation; ISO sequence orthology

Genes annotated directly (6):
- Akap6 (A-kinase anchoring protein 6): enables, IBA
- Sun1 (Sad1 and UNC84 domain containing 1): enables, IEA; ISO
- Sun2 (Sad1 and UNC84 domain containing 2): enables, IEA; ISO
- Syne1 (spectrin repeat containing nuclear envelope protein 1): enables, ISO
- Syne2 (spectrin repeat containing nuclear envelope protein 2): enables, IEA; ISO
- Syne3 (spectrin repeat containing, nuclear envelope family member 3): enables, ISO

GO term: cytoskeleton-nuclear membrane anchor activity
The binding activity of a molecule that brings together a cytoskeletal protein or protein complex and a nuclear membrane lipid or membrane-associated protein, in order to maintain the localization of the cytoskeleton at a specific location of the nuclear membrane.
Identifier: GO:0140444
Synonyms: cytoskeletal protein-nuclear membrane adaptor activity; cytoskeletal protein-nuclear membrane anchor activity; cytoskeleton nuclear membrane anchor activity; nuclear membrane-cytoskeleton anchor activity
Parent terms: is a protein-membrane adaptor activity
